# GO0006351 transcription dna dependent

Organism: Mus musculus
Source: miEAA, miRWalk GO mature

microRNAs (140):
mmu-miR-18a-5p mmu-miR-134-5p mmu-miR-17-5p mmu-miR-155-5p mmu-miR-137-3p mmu-miR-3960 mmu-miR-29c-3p mmu-miR-338-3p mmu-miR-375-3p mmu-miR-29a-3p mmu-miR-30e-5p mmu-miR-122-5p mmu-miR-429-3p mmu-miR-133b-3p mmu-miR-34a-5p mmu-miR-205-5p mmu-miR-301b-3p mmu-miR-216a-5p mmu-miR-124-3p mmu-miR-218-5p mmu-miR-326-3p mmu-miR-200a-3p mmu-miR-15a-5p mmu-miR-101b-3p mmu-miR-195a-5p
mmu-miR-192-5p mmu-miR-130a-3p mmu-miR-709 mmu-miR-297b-3p mmu-miR-471-5p mmu-miR-106a-5p mmu-miR-425-5p mmu-miR-217-5p mmu-miR-181b-5p mmu-miR-758-3p mmu-miR-20b-5p mmu-miR-27b-3p mmu-miR-10b-5p mmu-miR-223-3p mmu-miR-495-3p mmu-let-7c-5p mmu-miR-34b-5p mmu-mir-10a mmu-miR-196a-5p mmu-miR-214-3p mmu-miR-210-3p mmu-miR-19a-3p mmu-miR-7b-5p mmu-miR-132-3p mmu-miR-363-3p
mmu-miR-150-5p mmu-miR-146a-5p mmu-miR-362-5p mmu-miR-101a-3p mmu-miR-19b-3p mmu-miR-23a-3p mmu-miR-468-3p mmu-miR-153-3p mmu-miR-30c-5p mmu-miR-139-5p mmu-miR-26a-5p mmu-miR-9-5p mmu-miR-10a-5p mmu-miR-33-5p mmu-miR-16-5p mmu-miR-128-3p mmu-let-7b-5p mmu-miR-494-3p mmu-miR-449a-5p mmu-miR-31-5p mmu-miR-433-3p mmu-miR-297a-5p mmu-miR-145a-5p mmu-miR-92a-3p mmu-miR-206-3p
mmu-miR-301a-3p mmu-miR-541-5p mmu-miR-451a mmu-miR-125a-5p mmu-miR-125b-5p mmu-miR-1a-3p mmu-miR-182-5p mmu-miR-296-5p mmu-miR-215-5p mmu-miR-324-3p mmu-miR-470-5p mmu-miR-335-5p mmu-miR-346-5p mmu-miR-448-3p mmu-miR-96-5p mmu-miR-204-5p mmu-miR-140-5p mmu-miR-219a-5p mmu-miR-455-3p mmu-miR-142a-3p mmu-miR-93-5p mmu-miR-135a-5p mmu-miR-149-5p mmu-miR-126a-3p mmu-miR-29b-3p
mmu-miR-200b-3p mmu-miR-190a-5p mmu-miR-34c-5p mmu-miR-208a-3p mmu-miR-211-5p mmu-let-7a-5p mmu-miR-141-3p mmu-miR-199a-5p mmu-miR-203-3p mmu-miR-696 mmu-miR-191-5p mmu-miR-20a-5p mmu-miR-2861 mmu-miR-26b-5p mmu-miR-23b-3p mmu-miR-106b-5p mmu-miR-22-3p mmu-miR-103-3p mmu-miR-181a-5p mmu-miR-290a-3p mmu-miR-486a-5p mmu-miR-340-5p mmu-miR-136-5p mmu-miR-143-3p mmu-miR-7578
mmu-miR-297b-5p mmu-mir-132 mmu-miR-200c-3p mmu-miR-199a-3p mmu-miR-133a-3p mmu-mir-137 mmu-miR-21a-5p mmu-miR-298-5p mmu-miR-27a-3p mmu-miR-24-3p mmu-miR-466h-5p mmu-miR-126a-5p mmu-miR-503-5p mmu-miR-148a-3p mmu-miR-135b-5p
